metal ion homeostasis (GO:0055065)
Caenorhabditis elegans, WormEnrichr library GO Biological Process GeneRIF

Set type: genes linked to the term through PubMed papers that mention both

Genes (11):
gtl-1, ttm-1, gon-2, apl-1, smf-2, gtl-2, gem-4, acr-2, clhm-1, cdf-2, smf-1
